secondary neural tube formation
Danio rerio, ZFIN single-gene phenotypes, by affected structure or process

The formation of the neural tube by coalescence of mesenchymal cells followed by their conversion to epithelial cells to form a solid cord that subsequently hollows out (cavitates) to create a hollow tube. Secondary neurulation is the typical mechanism of formation of the neural tube posterior to the posterior neuropore in mammals.

Identifier: GO:0014021
Synonyms: medullary cord biosynthesis; medullary cord formation; secondary neurulation
Parent terms: is a embryonic epithelial tube formation; part of neural tube formation
Aspect: biological process

Genes whose perturbation gives this phenotype (2):
- cdh2 (cadherin 2, type 1, N-cadherin (neuronal)): (decreased process quality) cdh2<m117/m117> ZDB-PUB-110103-23
- scrib (scribble planar cell polarity protein): (decreased process quality) scrib<rw16/rw16> ZDB-PUB-110103-23; (decreased process quality) WT + MO1-scrib ZDB-PUB-110103-23
